# TG(20:0/20:0/20:4(8Z,11Z,14Z,17Z))

Organism: Homo sapiens
Source: Harmonizome dataset HMDB Metabolites of Enzymes
Set type: metabolite
Association: protein-metabolite associations by manual literature curation
Measurement: association by literature curation

Genes (34):
LIPG, PNLIP, CPT1B, P4HB, LIPE, LPL, CPT2, MOGAT2, MGLL, MOGAT3, APOE, CEL, MTTP, PNPLA3, DGAT1, PNLIPRP1, CES1, APOC3, CETP, CPT1A, PLB1, APOA5, PNLIPRP2, LIPC, PNPLA4,
LIPF, APOA1, SLC27A1, CD36, DGAT2, LIPA, MOGAT1, APOA4, APOB

Link: http://www.hmdb.ca/metabolites/HMDB45602
